Gene list: PDGFRB
Organism: Homo sapiens
Source: Enrichr library KEA 2015
Set type: substrates of a kinase
Resource: http://amp.pharm.mssm.edu/Enrichr

Genes (18):
ABL2, CBL, FYN, IRS2, LAT, MUC1, PDGFRA, PDGFRB, PIK3R1, PLCG1, PRKCD, PTK2, PTPN11, RASA1, SHC1, SLK, SRC, THOC5
